FOSL1 K562 HG19
Homo sapiens, ChEA3, ENCODE ChIP-seq library

Content: genes bound by the factor in one ENCODE ChIP-seq experiment

Putative targets (776):
MAFK, UPP1, HGS, KRT79, BCL3, EIF3I, PRSS42P, MIAT, ZKSCAN1, TMEM234, CD2BP2, HASPIN, MIR4289, CAPG, NAA16, FMNL1, SLFN12, IGFBP6, ZNF524, PPP1R14B, H2BC15, RIN1, DIRAS1, ZNF3, KCTD20,
LEKR1, HS3ST3B1, DYSF, GALE, SERTAD1, PRKAR1B, MDC1, KHDC1L, ZSCAN32, CTNNA1, NUDT3, CPNE2, STAT6, ANXA2, ZNF276, GAB2, PMS2, DLGAP1-AS1, MRPS11, COL5A3, PIK3IP1, PSMA5, SNPH, TMEM43, KDSR,
ZCCHC2, TM4SF19, GP1BB, CMKLR1, DDIT4, SAT1, STX1A, TTYH3, SUPT3H, MBOAT7, HDAC7, VWA5A, PKP3, MED15, SFT2D3, JAK2, TNFAIP3, CAPN1, TCF12, LINC00273, FAM131A, MMP19, UBXN10, ANKHD1-EIF4EBP3, KRT19,
RAD54L2, TPP1, COL16A1, ISG20, LGALS1, EMP3, TATDN3, LRRC27, CRTAP, ABHD2, KDM3A, PLEKHG4, RETSAT, MIR557, PERP, ZBTB47, RILP, SCARNA27, UBALD1, TMPPE, ANLN, KLKP1, H4C2, EZR, MDK,
TAGLN2, PLEKHB2, LINC01433, CYP51A1, TLR6, KSR1, ITPKC, THOC6, KRT8, ADGRF2P, CLCN6, FKBP5, AFF1, DOLK, CYFIP1, CABLES2, SARAF, CLIC3, AZIN1, MYH16, SNORD1B, ZSCAN31, AAK1, MIR3191, CTSA,
MIR4747, SEC14L1, ITGA5, TSEN54, GADD45B, NEK2, MBLAC1, SOX15, SPTBN5, ACADVL, RANBP6, CGB1, FKBP10, TM4SF19-DYNLT2B, DAGLA, MXI1, MSMO1, VCL, WDR81, ANO8, EXOC3L1, SYTL1, TNFRSF1B, TDP1, EEF1A1,
FBXO5, NUDT9, TUBB3, ANAPC2, PNMT, NAPSA, ATXN7L2, CHEK2, MIR142, SLC45A3, HMGA1, FOSL1, SNORD46, LHX6, NDE1, MYBPHL, B4GALT5, AMOTL1, FNBP4, RTN4, RPL24, DDIT3, SNORD1A, HK2, UBA3,
CAVIN1, RUNX3, AP2A2, PMF1, SELENOI, SLC25A45, SNORA17B, E2F4, ACTR1B, KDM5B, TUBA1C, BFSP1, POLL, HOXC10, HEPH, EPCAM, USP3, DLG4, TRAF4, FADS3, ZNF668, KEAP1, DEFB135, ZNF280A, ECM1,
ITGAX, MZT2B, LRP1, SAMD10, UNK, HSCB, MNT, AIM2, CARD6, NNMT, HDLBP, ERLIN2, RAPGEF3, ATR, SLC5A11, RXRA, DNAJB2, SLC6A5, TRIB1, ANKHD1, GPR3, AKR7A2, ZNF227, H3-3B, RANBP9,
DNM1, MTMR9LP, GRSF1, MAD2L2, SFN, TASOR2, P4HTM, OSGIN1, HJURP, ST7-AS1, UGDH, ENSA, RASL10B, SPRR2A, HGSNAT, STK40, ZNF512B, SLC26A6, KRT18, CD164, PDLIM7, TMEM87B, PURB, SLC66A2, AHI1,
MNX1-AS1, SH3BP5, HBQ1, RAB5A, GTF2E2, ADGRA2, MCRIP1, DDX3X, TBK1, SPATA12, TSEN34, SERINC5, NEK8, POLR1D, TAFAZZIN, EPS8L2, MIR1293, SPDYC, RAP1B, EPB41, PXT1, TMEM14A, FTL, CRBN, GBE1,
GPN1, POLD4, LINC00235, CDC42BPG, MIDN, B3GALNT2, POFUT3, VIM, CBX6, GTPBP4, CEBPA, DVL2, CASKIN2, SIAH2, KLHL40, MIEF2, SGMS1, BTBD19, LINC00239, CDK5RAP3, PSAP, PRNP, LOXL1, RAB34, RBMS2,
CTNNAL1, TMEM144, PHF10, ZNF579, GADD45A, HAUS8, ASPNAT, MIR155, SACM1L, MIR22, SLC9A8, PIGC, UBC, PHLDB1, MIR4692, EP400, NUP188, HBA1, SERPINH1, TBC1D15, PAFAH1B2, BABAM1, MIR1208, ATF3, MARCHF2,
SLC39A10, KLF10, SNHG20, GTF2IRD1, CARHSP1, SNORA17A, NOLC1, RHBDF1, KLHL21, ACAP3, NR1D1, ERCC1, CENATAC, POLE3, ARID3B, ZNF76, SLC22A4, UBE2F, ZFP91-CNTF, GCLM, CYP3A5, PRPF40A, TRIM8, SMYD2, SF3A2,
CAV2, GABARAPL1, CNPY3, TPM2, NFATC2, MAGI1, PLA2G4F, MPP2, PCSK1, TFAP2A, CHCHD4, CUTA, MFSD11, AHI1-DT, F3, RAB30, SRGN, GSTO1, MIR663A, SRSF2, IKBKG, P3H4, SLC39A13, RAB13, PCMT1,
ST7, DPCD, KIAA0513, KATNB1, CRYBB2P1, SCN1B, TLCD1, SLC1A5, GTPBP2, CAPN15, PHLDA2, FNIP1, FURIN, SLC12A5, AHNAK2, PPP1R15A, USP12, NBEAL1, MICALL1, PTPRN, MAPK6, KBTBD7, YPEL4, SCARNA16, SLC25A23,
GNG5, NEU1, NDC1, FOSL2, TUBB1, WASF2, S100A2, GDE1, PLEKHJ1, PKN1, CHMP4B, MBD6, LBX2, MAST2, TJP3, LAMP1, KBTBD6, HEXB, ZBTB43, VAMP5, SEPTIN1, FAM167A, TUBG2, HEXA, CTTN,
ENO1, APOBEC3B, MSRB1, TMEM179B, MIR4645, ZFP69B, LPXN, GYPC, RPS8, NME1, STX3, ECPAS, MIR4505, THUMPD1, ELOVL6, NT5C2, WDR37, TOR1AIP2, DUSP28, MIR1207, MIR4472-2, ARC, VASP, EPC2, ZNF233,
PPP1R13L, PCSK5, TIMP1, ROCK2, TNNI3, TENT5B, ECH1, ERBB3, FGF9, RNF217, CRLF3, ATP8B3, CCDC63, MTHFR, BCL9L, PEX6, ANKRD30BL, SMPD2, DYNLT4, TES, GLB1, SNORD55, TP53INP2, KIF20B, ADIPOR1,
H2AC15, MIR663B, USH1G, HELZ, GPR137, LGALS12, MFN2, VAT1, MIR4492, ABCA15P, PALD1, HSPA5, ZNF778, HSP90AB1, BHLHE40, CRKL, OSBPL7, ARFGAP1, BCL10, MICALL2, S1PR4, PSTPIP2, RBM7, ELF1, N4BP2,
PPP1R9B, CLU, RANBP1, TRMT2A, POGLUT3, TKFC, RNF10, UBXN4, AQP3, PRRT1, ZNF184, BAD, DAGLB, GLI3, PPIL6, PPP1R27, LRRC8E, MIR3190, HBEGF, SSBP3, STIM1, WDR74, SSH2, CHRNB4, MCOLN1,
MRPL40, GUSB, MDH1B, TFE3, FHOD1, ST6GALNAC6, DRAP1, MT2A, TNFRSF18, HCFC1R1, SNORD42B, ATL2, DNAAF5, MIR4252, PLK1, HKDC1, FASTKD2, MIR4736, CROCC, NEURL2, MELTF, SP140L, CARS1, CAMTA1, ST7-OT4,
PXK, UBE2F-SCLY, ENTPD2, SPMIP8, VEZF1, FAM184A, LIMK1, DUSP14, MFSD12, PLEKHA8, SUN2, ANKRD53, MIR3648-1, TKT, GPX4, VDR, FAM86DP, TESC, SLC67A1, CSRNP1, LNX2, SACK1G, HNRNPA2B1, LAMB3, AP2M1,
SPHK1, NSL1, ZNF764, TPK1, LINC00339, BAX, PMF1-BGLAP, POLR1G, EIF5, OC90, RBM25, CD247, MYO9B, CCDC121, AHNAK, RNFT2, SAYSD1, ARL16, PTPN1, DYNC1I2, MAN1B1, CDK4, DRC8, ZBTB7B, BLVRB,
MAP7D1, PCGF1, SPAG9, ADGRF3, SNAR-G1, UBE2L3, FKBP8, CLTC, DENND4A, GNA12, LYPLA2, SLC35B1, TCEANC, FLACC1, XXYLT1, MARCHF8, VTRNA1-1, FLNC, RELT, NEAT1, ZNF274, SEPTIN2, ENO1-AS1, SCAMP2, IL15RA,
MXRA7, DHRS3, CLK4, CAPN2, CCDC12, ZMYND10, RRM2, PTP4A2, FCGR2A, USP38, MPV17, MGST3, FADD, PCYT2, RPAP3, RUFY3, DCTN2, MIR4649, ALKBH8, MOB3C, WASH2P, MIR1976, MATCAP2, GPAT3, TMEM65,
RNU11, AIMP2, NAA15, MIR2277, HIRA, DMBX1, GLRX3, PITHD1, CBX3, DGCR6L, ABCB6, MNX1, NDRG2, TMEM132A, INSIG1, MIR4301, MIR4738, TRABD, ZNF219, LNX1, MAD2L1BP, RPS6KA1, RANGAP1, AIF1L, SLC25A42,
GTPBP3, FKBP14, CD63, TRIP6, ARL6IP6, RTL6, EIF3J, SDSL, EIF4E, IRF2BP2, ARHGAP28, IQCN, WASH3P, RARA, TUBB6, COQ8B, ZNF235, TCAP, NELFA, TMEM222, SLC66A1, MIR636, CCDC50, RAB36, KLF6,
ZYX, GABRQ, ZC3H7B, KDM4C, FCRLB, MRPS16, CCDC159, RPL23A, XK, SNX29, VPS33A, SMPD4, MTMR4, MIR484, EFCAB11, LRRC32, SBK1, CIZ1, PDPK1, EPS15, TEX38, COL7A1, SLC75A1, MIR4648, DDB1,
SPATA2, ARHGAP10, NME1-NME2, ELMOD3, RPN2, FXYD2, TRPV3, RBPJ, BHLHA15, RBM27, SNORA60, FIZ1, PHF19, GTF3A, MIR22HG, ZFP91, RPS6KA4, OTOP2, LASP1, CAPNS1, SYNRG, SSNA1, TMEM205, PLD1, PCCA,
ZNF174, LMNA, RNF34, SACK1A, SLC49A3, PRDX1, TTC9B, PCIF1, PPP2R5B, MEGF6, ZNF646, UTS2B, BACH2, PRECSIT, P3H3, SLC25A3, ELF4, IDH3A, TNFRSF12A, TOP3B, NDUFC1, TRIM65, MRPL46, SLC25A19, DDI2,
TSPOAP1
